Organism: Homo sapiens
Source: Probes & Drugs

Targets (5):
- NFKB1 (nuclear factor kappa B subunit 1): biochemical pActivity 5.19
- NFKB2 (nuclear factor kappa B subunit 2): biochemical pActivity 5.19
- NPC1 (NPC intracellular cholesterol transporter 1): biochemical pActivity 5.6
- RAB9A (RAB9A, member RAS oncogene family): biochemical pActivity 5.5
- RELA (RELA proto-oncogene, NF-kB subunit): biochemical pActivity 5.19

Compound: WAY-639715
